Organism: Homo sapiens
Source: GenCC gene-disease validity submissions

Genes (1):
- PDE6A (phosphodiesterase 6A): definitive (autosomal recessive, ClinGen) PMID:227876 PMID:7493036

Disease: PDE6A-related retinopathy
Identifier: MONDO:0700224
